Organism: Danio rerio
Source: Gene Ontology annotations
Aspect: biological process
Evidence codes: IEA electronic annotation; IGI genetic interaction; IMP mutant phenotype

Genes annotated directly (6):
- dlx3b (distal-less homeobox 3b): acts upstream of or within, IGI with ZFIN:ZDB-MRPHLNO-041109-1, ZFIN:ZDB-MRPHLNO-041110-1 PMID:15728669
- pitx3 (paired-like homeodomain 3): acts upstream of or within, IMP PMID:15728669
- dlx4b (distal-less homeobox 4b): acts upstream of or within, IGI with ZFIN:ZDB-MRPHLNO-041109-1, ZFIN:ZDB-MRPHLNO-041110-1 PMID:15728669
- smo (smoothened, frizzled class receptor): acts upstream of or within, IMP PMID:15728669
- ascl1a (achaete-scute family bHLH transcription factor 1a): involved in, IEA
- ascl1b (achaete-scute family bHLH transcription factor 1b): involved in, IEA

Further genes annotated to more specific terms (74):
slc16a2, apc, ide, adamts9, bsx, insm1a, hoxc8a, wnt5b, vegfaa, arxa, dmrta2, abcd1, disp1, duox, tbx2b, oxtra, glis3, fn1a, neurod1, nkx6-2, septin15, duoxa, notch2, gbp1, rgs4,
jag1a, cdkal1, gcga, myt1b, pax6b, jag1b, sox2, jag2a, gck, lhx4, dhps, rfx6, shha, zgc:153115, mc2r, isl1a, fitm2, tal1, six1b, foxc1a, greb1, nr2e3, pax6a, rfx3, fgf3,
hnf1ba, hnf4a, hhex, nkx2.2a, rax, insm1b, tbx1, hand2, tdgf1, med12, fgf8a, gli1, dzip1, slc30a8, dachb, wfs1b, ins, prop1, cdx4, hoxc3a, gckr, ankrd55, lepr, kdrl

GO term: endocrine system development
Progression of the endocrine system over time, from its formation to a mature structure. The endocrine system is a system of hormones and ductless glands, where the glands release hormones directly into the blood, lymph or other intercellular fluid, and the hormones circulate within the body to affect distant organs. The major glands that make up the human endocrine system are the hypothalamus, pituitary, thyroid, parathryoids, adrenals, pineal body, and the reproductive glands which include the ovaries and testes.
Identifier: GO:0035270
Parent terms: is a system development; is a animal gross anatomical part developmental process
Child terms with annotated genes: pineal gland development (5); pituitary gland development (15); adrenal gland development (5); thyroid gland development (14); endocrine pancreas development (41); parathyroid gland development (1)
